vitamin D binding
Xenopus laevis, Gene Ontology annotations

Binding to vitamin D, any of a group of related, fat-soluble compounds that are derived from delta-5,7 steroids and play a central role in calcium metabolism. Specific forms of vitamin D include calciferol (ergocalciferol; vitamin D2) and cholecalciferol (calciol; vitamin D3).

Identifier: GO:0005499
Parent terms: is a steroid binding; is a vitamin binding
Aspect: molecular function
Evidence codes: IEA electronic annotation

Genes annotated directly (1):
- gc.S (group-specific component (vitamin D binding protein) S homeolog): enables, IEA
